Gene list: GOBP_PEPTIDYL_ARGININE_MODIFICATION
Species: Mus musculus
Database: MSigDB 2026.2.Mm, GO biological process
Description: peptidyl-arginine modification
Exact source: GO:0018195

Members (8):
Prdm1, Ndufaf7, Prmt1, Icmt, Prmt5, Prmt3, Prmt7, Prmt8
